17899371-GeneTable4
Homo sapiens, Harmonizome dataset GeneSigDB Published Gene Signatures

Study: PMID:17899371
Link: http://genesigdb.org/genesigdb/signaturedetail.jsp?signatureId=17899371-GeneTable4
Set type: PubMedID
Association: gene-PubMedID associations by PubMedID of publication reporting gene signature
Measurement: association by data aggregation

Genes (371):
ABCD3, ABLIM1, ACADSB, ACSS2, ACTB, ADAMTS1, ADCY3, ADGRG6, ADIRF, ADM, AGFG1, AGO2, AKAP17A, ALDH4A1, AP2A2, AP2B1, APOD, APP, ARF1, ARPC4, ASPM, ATAD2, AURKA, AURKB, BBC3,
BBOF1, BCL2, BCL6, BDH2, BIRC5, BLM, BRCA1, BTG2, BUB1, C14orf132, C1orf198, C1S, CAD, CCL18, CCN4, CCNA2, CCNB1, CCNB2, CCNC, CCND1, CCNE1, CCNE2, CCT4, CCT5, CCT6A,
CCT7, CD24P4, CD44, CDC20, CDC25A, CDC25B, CDC42BPA, CDC6, CDCA3, CDCA8, CDH1, CDH3, CDK1, CDK16, CDK2, CDKN1A, CDKN3, CELSR2, CENPA, CENPE, CENPF, CENPN, CENPU, CEP55, CES2,
CFAP69, CFB, CHI3L1, CIRBP, CKAP4, CKS1B, CKS2, CMC2, CNKSR1, COL1A2, COL2A1, COL3A1, COL6A1, CP, CRABP1, CSE1L, CST3, CTPS1, CTSC, CTSF, CTSL, CTSV, CX3CR1, CXCL9, CYBRD1,
CYP2J2, DCK, DDOST, DEPDC1B, DHFR, DIAPH3, DLGAP5, DNAJC12, DTL, DUSP4, DYNLT1, ECT2, EDN1, EEF1A2, EGFR, EIF4A1, EIF4EBP1, EIF4H, ENO1, ERBB2, ERBB3, ERRFI1, ESPL1, ESR1, EXO1,
EXT1, EZH2, EZR, F10, F2, F3, FABP5, FABP7, FADS2, FAM89B, FBP1, FBXO5, FCGRT, FEN1, FGFR1, FKBP1A, FOXC1, FOXM1, FRY, FUT3, FUT8, GABBR1, GASK1B, GATA3, GATM,
GEMIN4, GGH, GMPS, GNAZ, GOLM1, GPSM2, GRB7, GREM1, GSTM3, GTSE1, H2AZ1, H3-3B, HACD2, HDAC2, HIF1A, HIPK2, HJURP, HMGA1, HMGB3, HMMR, HNRNPAB, HPN, HSPB2, HTATIP2, ID3,
IDI1, IER2, IFI30, IFITM1, IGFBP2, IGFBP5, IL32, INSR, ITPR3, JUNB, KIF11, KIF14, KIF23, KIF2C, KIFC1, KIT, KPNA2, KRT17, KRT18, KRT5, KRT8, KYNU, LAPTM4B, LDHA, LETMD1,
LMNB1, LMNB2, LRP8, LRRC17, MAD2L1, MAP3K8, MAPRE1, MAPRE2, MCM2, MCM3, MCM4, MCM6, MELK, MET, MKI67, MMP1, MMP23B, MMP7, MRPS6, MS4A7, MSMO1, MSN, MSX2, MT1X, MT2A,
MTDH, MUC1, MYBL2, MYO10, NAT1, NCAPD2, NCAPH, NDC80, NDP, NDRG1, NECAB3, NFIB, NHP2, NME1, NPRL3, NPY1R, NUDT1, NUSAP1, OMD, ORC6, OXCT1, PALM2AKAP2, PAXIP1, PBXIP1, PCNA,
PDAP1, PDIA4, PEX12, PFKP, PGAM1, PGK1, PGR, PIMREG, PIR, PLAAT4, PLAUR, PLK1, PLOD1, PLOD2, PNP, POLQ, PPP1R12A, PPP2R5C, PRAME, PRC1, PRLR, PSMA7, PSMB7, PSMD14, PSMD2,
PTDSS1, PTGS2, PTMA, PTPRT, PTTG1, QSOX2, RAB6A, RACGAP1, RAD21, RFC4, RHOC, RLN1, RNASE4, RNASEH2A, RNF213, RPS4X, RRM2, S100A8, SAT1, SATB1, SCD, SCUBE2, SDC1, SEC14L1, SESN1,
SFRP4, SHCBP1, SHMT2, SKAP1, SLC16A1, SLC25A1, SLC25A5, SLC35A1, SLC39A6, SLC3A2, SLC7A5, SLPI, SMC4, SMS, SNRPA1, SNRPB, SOD2, SORBS1, SPARC, SPRR2C, SQLE, SRM, SRSF7, STK3, STMN1,
STRA13, SYNCRIP, TACC2, TACC3, TAS2R5, TBX19, TCEAL1, TFDP1, TFF3, TFRC, TGFB1, TGFB3, TIMP1, TIMP2, TK1, TLE3, TMEM45A, TMEM74B, TNFAIP2, TOP2A, TP53, TP53INP1, TPX2, TRA2B, TRIP13,
TROAP, TSPAN1, TSPAN4, TUBA1A, TUBA4A, TUBB, TUBG1, TXNRD1, UBE2C, UBE2S, UBR2, VASH1, VEGFA, XBP1, YBX1, YIF1A, YWHAZ, YY1, ZBTB4, ZMYM4, ZNF43
